protein O-linked glycosylation
Candida parapsilosis CDC317, Gene Ontology annotations

A glycoprotein biosynthetic process starting with the covalent linkage of carbohydrate or carbohydrate derivative unit via a glycosidic bond to the oxygen atom of a serine, threonine, hydroxylysine, hydroxyproline or tyrosine side chain in a protein, which can be further elongated with the sequential addition of sugar units resulting in the formation of a protein O-linked glycan.

Identifier: GO:0006493
Synonyms: protein amino acid O-linked glycosylation
Parent terms: is a glycoprotein biosynthetic process
Aspect: biological process
Evidence codes: IEA electronic annotation

Genes annotated directly (2):
- PMT1 (dolichyl-phosphate-mannose-protein mannosyltransferase): acts upstream of or within, IEA
- PMT5 (putative dolichyl-phosphate-mannose--protein mannosyltransferase): acts upstream of or within, IEA
